microRNA set: immune complex clearance (GO:0002434)
Species: Mus musculus
Database: miEAA, GO Annotations indirect mature

microRNAs (3):
mmu-miR-148a-3p mmu-miR-15a-5p mmu-miR-301b-3p
